bardet-biedl syndrome
Homo sapiens, Enrichr library OMIM Expanded

Set type: genes associated with a disease
Resource: http://www.omim.org/downloads

Genes (92):
- PLAG1 (PLAG1 zinc finger)
- LHCGR (luteinizing hormone/choriogonadotropin receptor)
- JAK1 (Janus kinase 1)
- CREBBP (CREB binding lysine acetyltransferase)
- GTF2B (general transcription factor IIB)
- PIK3R1 (phosphoinositide-3-kinase regulatory subunit 1)
- AHR (aryl hydrocarbon receptor)
- TMEM67 (transmembrane protein 67)
- AXIN2 (axin 2)
- APC (APC regulator of Wnt signaling pathway)
- IQGAP1 (IQ motif containing GTPase activating protein 1)
- CEP290 (centrosomal protein 290)
- LHB (luteinizing hormone subunit beta)
- TSHB (thyroid stimulating hormone subunit beta)
- HSP90AA1 (heat shock protein 90 alpha family class A member 1)
- ADORA2A (adenosine A2a receptor)
- FOS (Fos proto-oncogene, AP-1 transcription factor subunit)
- ADCY1 (adenylate cyclase 1)
- RGS18 (regulator of G protein signaling 18)
- ADCY5 (adenylate cyclase 5)
- ADRB2 (adrenoceptor beta 2)
- THRA (thyroid hormone receptor alpha)
- PTK2 (protein tyrosine kinase 2)
- CAV3 (caveolin 3)
- HMGA2 (high mobility group AT-hook 2)
- TSHR (thyroid stimulating hormone receptor)
- BBS12 (Bardet-Biedl syndrome 12)
- PPP2CA (protein phosphatase 2 catalytic subunit alpha)
- CTBP1 (C-terminal binding protein 1)
- HDAC2 (histone deacetylase 2)
- TFAP2A (transcription factor AP-2 alpha)
- MKS1 (MKS transition zone complex subunit 1)
- AKAP13 (A-kinase anchoring protein 13)
- PPARA (peroxisome proliferator activated receptor alpha)
- BBS1 (Bardet-Biedl syndrome 1)
- PRKACA (protein kinase cAMP-activated catalytic subunit alpha)
- GIPC1 (GIPC PDZ domain containing family member 1)
- ARNT (aryl hydrocarbon receptor nuclear translocator)
- TRIM32 (tripartite motif containing 32)
- KPNA2 (karyopherin subunit alpha 2)
- HNF4A (hepatocyte nuclear factor 4 alpha)
- CSNK2A2 (casein kinase 2 alpha 2)
- HNF1B (HNF1 homeobox B)
- ARHGEF4 (Rho guanine nucleotide exchange factor 4)
- BBS9 (Bardet-Biedl syndrome 9)
- HNF1A (HNF1 homeobox A)
- BBS5 (Bardet-Biedl syndrome 5)
- CDX2 (caudal type homeobox 2)
- PTPRU (protein tyrosine phosphatase receptor type U)
- SMAD1 (SMAD family member 1)
- IGF1R (insulin like growth factor 1 receptor)
- GNAI2 (G protein subunit alpha i2)
- CAV1 (caveolin 1)
- PTPN13 (protein tyrosine phosphatase non-receptor type 13)
- CDK1 (cyclin dependent kinase 1)
- MKKS (MKKS centrosomal shuttling protein)
- EGFR (epidermal growth factor receptor)
- BBS4 (Bardet-Biedl syndrome 4)
- FUS (FUS DNA/RNA binding protein)
- VIPR1 (vasoactive intestinal peptide receptor 1)
- TTC8 (tetratricopeptide repeat domain 8)
- PTGIR (prostaglandin I2 receptor)
- ADCY2 (adenylate cyclase 2)
- STAT3 (signal transducer and activator of transcription 3)
- RELA (RELA proto-oncogene, NF-kB subunit)
- GNAS (GNAS complex locus)
- EP300 (EP300 lysine acetyltransferase)
- DRD2 (dopamine receptor D2)
- CEBPA (CCAAT enhancer binding protein alpha)
- AIP (AHR interacting HSP90 co-chaperone)
- BUB1 (BUB1 mitotic checkpoint serine/threonine kinase)
- BBS7 (Bardet-Biedl syndrome 7)
- CGA (glycoprotein hormones, alpha polypeptide)
- CRHR1 (corticotropin releasing hormone receptor 1)
- JAK2 (Janus kinase 2)
- CSNK2A1 (casein kinase 2 alpha 1)
- PTPRK (protein tyrosine phosphatase receptor type K)
- MEN1 (menin 1)
- BBS2 (Bardet-Biedl syndrome 2)
- BBS10 (Bardet-Biedl syndrome 10)
- POU2F1 (POU class 2 homeobox 1)
- NR2F1 (nuclear receptor subfamily 2 group F member 1)
- OPRD1 (opioid receptor delta 1)
- CCND1 (cyclin D1)
- CREB1 (cAMP responsive element binding protein 1)
- CTNNB1 (catenin beta 1)
- NFKB1 (nuclear factor kappa B subunit 1)
- NCOR2 (nuclear receptor corepressor 2)
- DRD1 (dopamine receptor D1)
- GNAQ (G protein subunit alpha q)
- NHERF1 (NHERF family PDZ scaffold protein 1)
- CXCR2 (C-X-C motif chemokine receptor 2)
